# immune response-activating cell surface receptor signaling pathway

Organism: Macaca mulatta
Source: Gene Ontology annotations
Aspect: biological process
Evidence codes: IBA biological aspect of ancestor; IEA electronic annotation; ISS sequence or structural similarity

The series of molecular signals initiated by an extracellular ligand binding to a receptor on the surface of a cell, leading to the activation or perpetuation of an immune response.

Genes annotated directly (1):
- NCR3 (natural cytotoxicity triggering receptor 3): involved in, IEA; IBA; ISS

Genes annotated directly: involved in, IEA (5):
- BAG6 (BAG cochaperone 6)
- BLK (BLK proto-oncogene, Src family tyrosine kinase)
- HCK (HCK proto-oncogene, Src family tyrosine kinase)
- LCK (LCK proto-oncogene, Src family tyrosine kinase)
- LYN (LYN proto-oncogene, Src family tyrosine kinase)

Further genes annotated to more specific terms (166):
FYB2 IFNG BMX BCL2 ZC3H12A EIF2B5 EIF2B4 C3AR1 NFAM1 FYN MOG RC3H1 TNFRSF21 UBE2N TRAF3 TRAF6 ITK AP3B1 ECSIT MALT1 TLR2 NCKAP1L CD19 LAT BTN3A3
PRKCB FGR C5AR1 CR1 YES1 A0A1D5RJZ6 TNIP2 TICAM1 ERMAP CD3D LCP2 LAX1 LOC106996466 GATA3 THEMIS ICOSLG PLCG2 GRB2 TLR4 SRC RC3H2 EIF2B2 NR4A3 RIPK2 RFTN1
FCER2 NFKBIA CD247 FPR2 GPR33 OAS1 SOS1 CHUK SH2B2 TLR5 THEMIS2 BCL10 LOC712405 PDE4D PRAM1 EIF2B3 MAP3K7 CD8A PTPRC PIK3AP1 CR2 C3 KHDRBS1 BTK SIVA1
MS4A1 CD276 LOC697527 BLNK VAV2 TIRAP CLEC2D CMKLR1 RELA C5AR2 CD4 IRAK2 CLEC6A HHLA2 MBL2 PTPN22 KLRD1 MYD88 CD3E CREBBP VTCN1 NFKB1 A0A1D5QFT2 LBP EP300
PDE4B FPR3 PDGFRA IRAK1 LY96 VAV3 CLEC7A PLCG1 BTN1A1 FFAR2 RNF31 IRF3 FPR1 RAB11FIP2 PLEKHA1 NXPE3 TEC WNK1 PAK1 NOS2 A0A5F7ZLK6 SKAP1 FCHO1 PRKCE CD14
SLC39A6 MYO1G PRKD2 RGCC FYB1 LOC723030 THY1 SCIMP CLEC2B F6S178 BTNL8 LIME1 NMI BCAR1 CLEC2A KLRC2 TRIL TBK1 RBCK1 ZAP70 SYK CTLA4 LAT2 EIF2B1 NFATC2
CD79B DENND1B CD79A PAK3 GPLD1 TNIP3 KLRC1 VAV1 TYROBP SPPL3 PAK2 CD38 KLHL6 AKT1 CD3G CD28

Identifier: GO:0002429
Synonyms: activation of immune response by cell surface receptor signaling pathway; immune response-activating cell surface receptor signalling pathway
Parent terms: is a immune response-activating signaling pathway; is a immune response-regulating cell surface receptor signaling pathway
Child terms with annotated genes: innate immune response activating cell surface receptor signaling pathway (49); complement receptor mediated signaling pathway (15); Fc receptor mediated stimulatory signaling pathway (13); antigen receptor-mediated signaling pathway (98)
